ROS TALE Amp iModulon
Escherichia coli K-12 MG1655, iModulonDB, dataset precise1k

Function: Amplification of DLP12/IS3
Category: Uncharacterized
Method: independent component analysis of an RNA expression compendium
Expression variance explained: 0.40%

Member genes:
- insF-2 (b0372): IS3 element protein InsF [Replication, recombination and repair]
- insF-3 (b0541): DLP12 prophage; IS3 element protein InsF [Replication, recombination and repair]
- emrE (b0543): multidrug/betaine/choline efflux transporter EmrE [Inorganic ion transport and metabolism]
- ybcK (b0544): DLP12 prophage; putative recombinase [Replication, recombination and repair]
- ybcL (b0545): DLP12 prophage; periplasmic protein YbcL [Function unknown]
- ybcM (b0546): DLP12 prophage; putative DNA-binding transcriptional regulator [Transcription]
- insF-4 (b1026): IS3 element protein InsF [Replication, recombination and repair]
- insE-4 (b1027): IS3 element protein InsE [Replication, recombination and repair]
- ylcJ (b4733): protein YlcJ
